Gene set: Hypernatriuria
Species: Homo sapiens
Database: Enrichr library GeDiPNet 2023
Set type: genes associated with a disease
Resource: http://gedipnet.bicnirrh.res.in/

Genes (12):
AVPR2, BSND, CLCNKA, CLCNKB, CYP11A1, CYP11B1, HSD3B2, MC2R, MRAP, NNT, STAR, TXNRD2
